Organism: Canis lupus familiaris
Source: Gene Ontology annotations
Aspect: biological process
Evidence codes: IBA biological aspect of ancestor; IEA electronic annotation

Genes annotated directly (1):
- MPV17L (MPV17 mitochondrial inner membrane protein like): involved in, IBA

Genes annotated directly: involved in, IEA (8):
A0A8I3Q5C3, ACAA2, LOC478277, SLC25A31, SLC25A4, SLC25A5, SLC25A6, SLC35F6

GO term: negative regulation of mitochondrial outer membrane permeabilization involved in apoptotic signaling pathway
Any process that stops, prevents or reduces the frequency, rate or extent of mitochondrial outer membrane permeabilization involved in apoptotic signaling pathway.
Identifier: GO:1901029
Synonyms: down regulation of mitochondrial outer membrane permeabilization; down regulation of MOMP; down-regulation of mitochondrial outer membrane permeabilization; down-regulation of MOMP; downregulation of mitochondrial outer membrane permeabilization; downregulation of MOMP
Parent terms: is a negative regulation of organelle organization; is a negative regulation of mitochondrial membrane permeability; is a regulation of mitochondrial outer membrane permeabilization involved in apoptotic signaling pathway; is a negative regulation of apoptotic signaling pathway
Regulates: negatively regulates mitochondrial outer membrane permeabilization
